microRNA set: ZFAND2B
Species: Homo sapiens
Database: miEAA, miRTarBase mature

microRNAs (12):
hsa-miR-181a-2-3p, hsa-miR-6509-3p, hsa-miR-1226-5p, hsa-miR-7113-5p, hsa-miR-3136-3p, hsa-miR-6822-5p, hsa-miR-7160-3p, hsa-miR-4721, hsa-miR-6753-5p, hsa-miR-7155-3p, hsa-miR-6750-5p, hsa-miR-3616-3p
